arylesterase activity
Bos taurus, Gene Ontology annotations

Catalysis of the reaction: a phenyl acetate + H2O = a phenol + acetate.

Identifier: GO:0004064
Parent terms: is a carboxylic ester hydrolase activity
Aspect: molecular function
Evidence codes: IBA biological aspect of ancestor; IEA electronic annotation

Genes annotated directly (5):
- PON2 (paraoxonase 2): enables, IEA; IBA
- PON3 (paraoxonase 3): enables, IEA
- PON1 (paraoxonase 1): enables, IEA
- APMAP (adipocyte plasma membrane associated protein): enables, IBA
- CA2 (carbonic anhydrase 2): enables, IEA
